Ibandronate Action Pathway
Homo sapiens, SMPDB, Enrichment Map gene sets

Identifier: SMP0000079

Genes (21):
MVD, GGPS1, EBP, SOAT1, LSS, NSDHL, MSMO1, DHCR24, FDPS, TM7SF2, IDI1, FDFT1, CYP51A1, SQLE, LIPA, PMVK, ACAT2, HMGCR, HSD17B7, SC5D, MVK
